Transcription factor: tra-1 (Sex-determining transformer protein 1)
Species: Caenorhabditis elegans
Database: TFLink, small- and large-scale evidence

Targets (1451):
aly-3, tag-342, yars-2, mrps-23, igcm-4, peb-1, pph-4.1, coa-1, dnj-13, lgc-35, rpl-21, dhs-2, gei-3, mtx-1, irld-66, ccb-1, mlc-5, his-41, lin-44, gly-7, txt-19, madd-2, rab-14, mrpl-22, ubr-4,
clec-53, rbx-1, cutl-25, irld-52, cnt-2, ekl-4, eif-2beta, dnj-9, lin-38, aars-1, nnt-1, cutl-8, glb-8, larp-5, mdh-1, arf-6, vdac-1, lsy-13, tctn-1, CelDi5, fipr-21, znf-207, twk-5, zip-2, let-60,
del-5, srw-115, aat-3, erd-2.2, aqp-4, eat-6, mbd-2, alh-6, phip-1, mog-4, unc-130, acl-8, cpf-2, cnnm-1, ins-39, coq-5, jmjd-1.2, aps-2, rbc-2, ubq-1, srt-31, algn-10, rga-1, dagl-2, haf-3,
mrps-34, lpd-7, ttb-1, bath-23, sre-1, asm-3, rpl-7, zipt-9, tyra-2, sec-61.B, swan-2, epn-1, gpdh-1, mct-1, ncam-1, mdl-1, fbxc-44, inx, ras-1, itsn-1, fubl-2, plk-3, fbxb-40, sprr-2, mog-1,
rsf-1, nop-1, mak-2, cnt-1, acdh-12, sly-1, vpat-1, mpst-3, mlt-9, syp-4, fog-1, ift-43, ztf-13, srh-178, gmeb-1, mrpl-45, nlp-62, ddl-2, uba-5, mbk-2, oac-52, chk-1, ima-3, ttc-4, gpa-1,
ser-1, R151.8, chat-1, fbxb-13, rmh-2, spe-8, letm-1, nipi-3, smg-2, msi-1, atf-4, rpl-14, snpc-1.3, exc-1, rpl-8, dnj-11, pgrn-1, vha-8, tbcb-1, hpl-1, parn-2, hum-5, erp-44.1, mct-4, alh-8,
ech-4, herc-1, tbx-9, nas-8, rbm-3.1, zip-3, clec-260, W01C8.5, srgp-1, ain-1, tbb-1, sox-2, nlp-81, sams-1, plrg-1, mcm-4, lin-66, let-504, ints-4, phm-2, mrpl-37, vab-2, zyx-1, madf-2, unc-18,
bar-1, txt-1, eif-1.A, asp-2, best-8, ntl-2.1, vang-1, fbxa-19, ipla-6, vps-25, coa-3, enol-1, unc-62, jhdm-1, seb-2, rpl-3, atg-18, rpl-11.1, fbxa-222, xbx-4, crh-2, cav-2, sptl-3, cul-4, snrp-40.1,
pqn-26, her-1, ilys-4, dlat-2, egrh-3, vbh-1, sax-3, ceh-18, srbc-20, egg-5, cdt-1, hxk-3, csn-1, attf-6, ifc-2, frpr-19, ztf-17, ran-2, zyg-9, sec-22, amx-1, daf-4, daf-19, twk-45, unc-101,
lron-10, tth-1, exc-4, abcf-2, reps-1, cJTB-like, mdt-6, ucr-1, gtsf-1, rom-5, smu-2, rad-51, sqv-3, lido-13, cct-2, ddx-17, ivns-1, npp-13, madf-9, sedl-1, drh-1, kbp-5, egl-13, ced-3, teg-4,
nol-10, myrf-2, tbc-7, epg-7, unc-23, sec-16A.2, abi-1, tag-340, nduf-2.2, lfe-2, dlst-1, tos-1, mrps-21, cel-1, ran-3, nhr-88, pgal-1, spn-4, oac-56, cogc-2, uig-1, clec-78, vha-13, tag-273, cebp-1,
algn-8, perm-5, col-99, klc-2, cyp-35B1, srh-289, rpl-11.2, uev-1, krr-1, fbxa-165, cls-2, rsd-3, mltn-9, rpl-17, snr-1, nhr-32, eat-16, hpr-9, cla-1, idhg-1, ndk-1, cgp-1, hot-9, apb-1, cyc-1,
cit-1.1, blos-7, syd-2, pck-2, flh-3, mex-1, tsp-14, nrfl-1, eef-1A.1, dnj-29, abl-1, gdh-1, spd-1, lsm-1, trap-3, ttc-37, rab-7, sup-46, lgc-11, grld-1, mdh-2, pha-4, pqn-91, nhr-43, rbm-3.2,
cts-1, nob-1, sas-4, mvk-1, din-1, fld-1, piit-1, gpi-1, baf-1, perm-4, mrpl-39, thn-5, unc-15, tmbi-4, ast-1, msrp-5, unc-78, dcp-66, dsl-3, plx-1, gyg-1, col-173, ceh-99, dsl-5, ave-1,
inx-19, crp-1, sec-61.A, zyg-8, abts-1, atm-1, nsun-1, perm-3, wip-1, ppm-1.D, asb-2, cki-1, tcab-1, pkc-3, erm-1, lis-1, saeg-2, his-1, nhr-35, ugtp-1, clec-57, gcy-11, rpn-6.1, cup-14, glt-4,
fos-1, atx-2, aqp-9, rps-9, lact-7, slc-25A18.1, lin-40, ucr-2.1, ets-6, ajm-1, ND4, tsn-1, phf-14, nrd-1, pigq-1, moc-2, bec-1, spe-9, clec-71, act-2, hsp-60, ash-2, clh-4, flp-17, hsp-4,
arl-8, mif-4, spk-1, dop-3, mrpl-17, tent-5, let-805, frm-7, lido-7, dph-2, ceh-38, cnb-1, fbxa-169, cyld-1, unc-30, ulp-4, arx-3, aex-5, lin-65, dhs-13, deb-1, gcy-33, srg-14, kin-10, ubc-3,
cutl-26, unc-16, tfg-1, nono-1, lit-1, emc-3, acs-4, gon-4, tre-1, srh-292, rbm-26, ver-3, impt-1, gbf-1, hrg-1, casy-1, sma-5, clec-1, srx-74, ama-1, cas-1, cyp-34A9, gly-20, mps-3, puf-9,
epc-1, ndx-1, hmgr-1, kbp-4, gpa-7, srh-128, stau-1, clec-104, crh-1, rps-4, lec-2, gsp-1, gpap-1, mrpl-12, rab-5, nhr-40, aco-1, nac-3, ztf-29, eif-2alpha, somi-1, fkh-7, glit-1, mml-1, his-2,
mel-46, zen-4, iff-1, flh-2, acy-1, rtfo-1, lem-2, nck-1, fipr-17, hinf-1, sup-26, slc-30A9, clec-108, tap-1, par-3, pqn-36, dyf-13, his-35, nhr-79, atg9, ttx-1, bcat-1, cog-1, nfki-1, div-1,
glb-1, bir-1, snx-13, acd-2, cyc-2.1, hmp-1, alg-1, bigr-1, sri-5, trap-1, nas-38, tres-1, srh-181, cpn-4, gfat-1, mrps-2, flp-32, plk-2, sqd-1, blmp-1, prp-31, mig-2, epg-2, csp-2, spat-3,
acy-3, xol-1, nhr-28, lfi-1, dhhc-14, pdi-2, ceh-39, glb-20, msa-1, mab-10, ttr-57, pinn-4, lst-4, col-10, fbxc-23, col-180, str-148, srh-173, spp-1, sri-38, zeel-1, shk-1, ldh-1, ard-1, dct-7,
miz-1, sftb-1, rpl-6, nhr-99, mog-5, gpa-3, ntl-4, srw-21, tlk-1, mac-1, tpa-1, hpk-1, rpl-39, dpy-22, lgg-1, chtl-1, lin-10, ric-7, nhr-65, nlp-67, cyn-16, dnj-20, pqn-18, eak-3, nurf-1,
sma-3, pyk-1, ncr-1, str-208, siah-1, cblc-1, afd-1, rnp-2, cisd-3.1, pygl-1, eef-1B.2, twk-23, enpl-1, daf-41, daf-42, pot-3, nhr-133, mnk-1, phb-2, drr-2, str-130, scd-1, gst-34, rde-10, snt-6,
bath-9, dyn-1, nhr-49, lep-2, swsn-6, hlh-11, ubr-5, cmk-1, glb-5, unc-13, ptr-5, pqn-75, snpc-3.4, such-1, eef-1B.1, syd-9, ctf-4, abu-1, clec-139, nhr-231, ttm-5, nfi-1, unc-52, gcy-35, fkh-9,
mag-1, exos-7, cal-1, spe-19, lrx-1, sftd-3, lin-31, ima-1, sem-5, dad-1, jkk-1, xrn-2, mrps-31, rps-27A, col-79, spcs-2, nhr-27, bca-1, mltn-3, wdr-23, zip-8, tag-325, asns-2, stt-3, ras-2,
fbxa-104, rheb-1, nlp-68, rbbp-5, sop-3, fbxb-72, gcl-1, abtm-1, lact-3, eif-3.C, cri-1, tag-52, fbxa-77, srz-97, otub-1, rbm-39, hgap-1, tag-115, mig-38, fkh-2, acl-3, ekl-6, dct-16, srw-111, spr-1,
cki-2, dlg-1, lgc-55, jph-1, dld-1, nep-17, act-4, rrsr-1, oig-3, dvc-1, oac-25, let-92, acs-13, tni-4, zig-8, mtcu-2, cdk-12, pcrg-1, mek-1, myrf-1, wdr-4, lin-14, hlh-19, rrp-1, gbas-1,
samp-1, dnj-14, ero-1, egl-1, rplp-2.2, panl-3, grdn-1, gap-2, dlc-1, tbc-12, vps-32.1, sqt-2, pas-5, rnh-1.3, cap-2, gmps-1, acl-4, rps-29, mrps-7, ntl-11, srz-42, dnc-1, dlk-1, hda-1, twk-13,
ssup-72, pho-11, sea-2, gsa-1, gly-13, zwl-1, mec-12, fre-1, ccar-1, rbf-1, fox-1, unc-73, cgh-1, hpo-9, haf-6, unc-112, iff-2, idh-1, act-3, paf-2, lsy-22, hil-2, spp-6, ubxn-6, dnj-28,
jun-1, nhr-23, hum-2, hil-1, paqr-2, srt-19, syx-5, clec-124, unc-108, rpl-37A, gar-1, oac-55, hmg-6, rbm-22, aakg-1, soc-2, snr-4, mab-23, trap-2, egrh-2, tps-1, nlp-71, ani-1, syf-2, atln-1,
fbxa-120, dnsn-1, tag-10, hpo-13, rpl-22, let-526, aqp-2, him-17, zipt-2.4, fbxa-170, mask-1, ragc-1, dpff-1, npa-1, sas-5, lgc-47, vrp-1, rsp-5, abhd-3.2, akir-1, clpf-1, hpo-11, pcf-11, sek-5, sin-3,
srh-185, hsp-6, twk-10, ceh-74, atg-9, aakb-2, pqn-20, gen-1, famk-1, catp-8, math-33, pfn-2, msrp-6, kel-3, fln-2, gcy-1, unc-44, ugt-12, nhl-2, lgc-45, usp-14, nath-10, calf-1, srh-113, fat-6,
bra-1, lbp-3, nmat-2, lgl-1, egl-4, mppa-1, taf-6.2, eel-1, gcy-28, nbet-1, egl-43, lmtr-3, nep-1, pac-1, taf-10, rpt-6, pbrm-1, kin-33, chd-7, sqv-4, shc-2, ncl-1, ddi-1, clec-41, mig-15,
Y74C10AM.1, mca-1, pab-1, sta-1, pdp-1, cab-1, dhhc-6, hil-3, ssq-3, lmp-1, rsp-8, mdt-26, picc-1, daf-31, twk-43, ace-4, adm-2, gob-1, nhr-98, csc-1, hcp-3, drsh-1, qns-1, ceh-37, clec-172,
perm-2, cnx-1, skn-1, ttr-16, fbxb-30, rfip-1, serp-1.2, arrd-9, srh-174, aco-2, fcho-1, col-109, sucl-1, prk-1, ces-2, rpl-35, ikb-1, him-4, acs-19, grk-1, mrps-12, aps-3, gst-8, gsr-1, cdc-14,
otpl-1, mig-32, ltah-1.2, rbm-28, lron-11, tag-180, snfc-5, nhr-66, mdf-1, algn-13, tatn-1, acdh-10, agt-1, fem-3, hmbx-1, sdha-1, rps-19, pbs-4, php-3, rpl-15, asp-16, lron-14, hip-1, pqn-71, unc-6,
acdh-13, ule-4, apx-1, ppm-2, pqn-87, vnut-1, mab-5, gei-6, chc-1, timm-23, mksr-2, scpl-1, ubc-25, unc-77, dpf-6, pcdr-1, ngp-1, morc-1, mak-1, nspc-17, inx-1, zfp-3, twk-40, eor-1, pfn-1,
sri-19, noca-1, ten-1, smo-1, ets-4, rskn-2, mat-1, cpl-1, ears-2, kin-1, acdh-3, sri-32, unc-10, ahr-1, ceh-79, uvs-1, dnj-19, unc-58, phf-10, sec-11, dmd-8, unc-43, sqv-5, obr-4, ced-2,
ran-4, eps-8, lim-8, tbc-2, ser-5, fkb-3, rev-3, daf-16, xpo-3, bath-40, mct-2, mls-1, brc-1, marc-6, daf-2, vglu-3, oac-39, ptrn-1, got-2.2, tpp-2, gst-20, mob-3, tbg-1, tub-2, his-72,
rpb-8, cit-1.2, sma-2, ced-9, gyf-1, eat-17, rme-6, cor-1, ubq-2, clec-169, mpst-7, nhr-95, ins-29, cyp-34A8, mab-20, ccdc-47, pab-2, imp-2, srh-2, npp-6, mtm-5, fbxb-34, srd-21, mltn-2, mif-1,
glrx-3, rab-11.1, irld-30, srh-236, hat-1, glc-1, wrm-1, pars-2, pccb-1, eif-3.J, ret-1, cox-6C, nhr-273, xtr-2, ints-8, popl-7, unc-54, mrps-28, cul-3, act-1, frg-1, nhl-3, dpyd-1, nhr-47, algn-5,
dot-1.1, tim-1, srz-70, odr-2, rps-18, rab-1, bet-2, acs-22, calu-1, rpac-19, srpa-68, cec-5, rga-5, hrpu-2, cox-5B, npp-8, rba-1, ceh-76, ccr-4, suds-3, zip-11, cox-6B, dlc-5, unc-94, unk-1,
mrp-2, smk-1, pqn-51, lsy-12, cox-6A, bbs-9, cal-5, hyls-1, mam-6, uaf-2, cutl-2, cnnm-2, dyf-2, otub-2, ppm-1.G, spd-5, tra-1, alfa-1, npp-3, snr-3, emb-4, com-1, cpsf-1, rack-1, smgl-2,
etr-1, rgs-6, hmg-1.1, nmad-1, hmg-1.2, acl-5, cbp-1, fbxb-41, drap-1, ltd-1, swsn-3, lin-59, sod-2, hum-7, spds-1, sma-9, atp-2, srt-13, spsb-1, poml-4, lido-11, pho-7, ugt-18, nud-1, got-1.2,
lap-1, hrpk-1, sdn-1, sur-7, acer-1, tra-2, lsy-2, ctg-1, rgs-4, tasp-1, pkn-1, ctc-1, unc-96, atp-1, rocf-1, sptf-2, mcp-1, ksr-2, rps-28, pck-1, mtss-1, pqn-63, cpr-6, rsr-1, ND2,
mam-2, srbc-21, srbc-82, pvf-1, sup-17, eif-3.H, arrd-6, fog-3, klp-18, ftt-2, srg-64, ptl-1, hnd-1, ent-6, rpl-27, rab-6.2, tsp-17, bmy-1, erfa-3, aexr-1, clpr-3, ccch-1, maco-1, cox-5A, hlh-30,
unc-85, clik-1, ugt-60, lin-54, npp-9, eif-2D, srz-62, cdh-1, npp-18, gadr-5, rab-18, icd-1, hxk-2, ile-2, inx-13, serp-1.1, apt-9, ubc-9, npp-20, haf-9, daf-18, rnf-121, scpl-3, vha-1, ddx-15,
egl-30, abce-1, unc-25, mcrs-1, wnk-1, magu-2, daf-12, cdf-1, rpl-41.2, pinn-1, marc-5, gld-2, rib-2, spe-48, icl-1, lbp-9, lin-29, top-2, asp-13, prp-17, rbm-17, madf-8, txbp-3, lsm-7, scc-2,
nos-3, rhgf-1, aip-1, clec-178, unc-7, spt-16, unc-115, inx-2, nhr-228, tsp-12, mltn-6, mig-22, npp-14, mab-3, cdc-26, ubc-19, lev-11, atf-2, pqn-90, vha-19, rbr-2, nhr-212, nas-10, gmeb-2, kcc-2,
cpz-1, mob-2, inx-12, acs-1, snt-4, flp-14, eif-3.I, nhr-217, ifd-1, pola-1, malt-1, ptp-3, cids-1, ceh-12, gfi-2, prmn-1, arle-14, elt-2, unc-37, col-39, bath-25, rilp-1, mdt-19, jtr-1, nas-19,
mig-5, fau-1, air-2, adk-1, atg-3, scav-4, lir-1, gsp-2, catp-5, let-413, rps-7, mrpl-19, col-48, unc-103, vab-8, jud-4, zipt-1, lgc-22, chaf-2, rps-27, spe-39, ssb-1, bicd-1, egl-45, madf-4,
unc-132, lon-2, col-41, cmd-1, anmt-3, par-2, str-13, ins-16, lin-28, flcn-1, cup-16, pqn-2, dim-1, ints-5, tbc-1, anc-1, sto-5, crt-1, cct-7, eef-1G, tcer-1, wwp-1, taf-4, srh-16, cdk-7,
hsr-9, nhr-71, nuo-3, unc-33, ztf-8, micu-1, ssu-1, ttr-53, nud-2, lig-1, supr-1, plc-2, str-236, dgk-2, pqn-27, rnp-6, mgat2, ztf-9, lin-17, sdc-1, gei-8, mboa-6, snx-1, pqn-39, nhr-25,
rpn-7, hach-1, eif-2Bgamma, unc-34, col-63, apg-1, snap-1, ptp-1, tir-1, atp-5, mrpl-50, cdk-4, toc-1, zip-7, eaf-1, gcy-4, nduf-7, ant-1.1, met-1, ubc-12, nhr-31, mai-1, copg-1, sri-33, atfs-1,
spat-2, set-16, mma-1, str-33, fce-2, skr-20, pigm-1, gfm-1, ify-1, acl-14, cdap-2, acr-7, rae-1, atg-4.1, lin-23, cdk-9, selt-1.1, rund-1, clec-7, str-89, nhr-146, idhb-1, dhc-3, hyl-2, sdz-32,
rpl-12, cdk-1, mca-3, elo-1, ceh-62, ptr-23, xpo-1, mlcd-1, clec-50, ppk-3, rsbp-1, ech-2, vps-60, mrg-1, rpl-18, praf-3, ceh-92, vha-9, shpk-1, tbx-2, cpg-1, mys-1, larp-1, nhr-78, ztf-11,
lin-42, hsp-3, alx-1, unc-32, src-1, pry-1, cids-2, cogc-3, gei-4, epg-6, spas-1, ril-1, col-111, prdx-2, ccpp-6, rict-1, ugt-40, pld-1, ippk-1, gln-3, cyn-8, tomm-7, kel-1, ceclc-4, suex-1,
cogc-5
